Organism: Sus scrofa
Source: Gene Ontology annotations
Aspect: biological process
Evidence codes: IEA electronic annotation

Genes annotated directly (1):
- PDGFB (platelet derived growth factor subunit B): involved in, IEA

GO term: negative regulation of phosphatidylinositol biosynthetic process
Any process that decreases the frequency, rate or extent of the chemical reactions and pathways resulting in the formation of phosphatidylinositol.
Identifier: GO:0010512
Parent terms: is a regulation of phosphatidylinositol biosynthetic process; is a negative regulation of phospholipid biosynthetic process
Regulates: negatively regulates phosphatidylinositol biosynthetic process
